Compounds and their targets, DGIdb
Organism: Homo sapiens

PMID25435285-Compound-50: GRM2 (TTD)
PMID25435285-Compound-52: GRM2 (TTD)
Pyrazole derivative 77: GRM2 (TTD)
Quinoline derivative 4: GRM2 (TTD)
Quinoline derivative 5: GRM2 (TTD)
Quinoline derivative 7: GRM2 (TTD)
TS-032: GRM2 (TTD)
Heteroaryl-pyrazole derivative 1: GRM2 (TTD)
N-substituted pyrazole derivative 1: GRM2 (TTD)
PMID25435285-Compound-10: GRM2 (TTD)
PMID25435285-Compound-45: GRM2 (TTD)
PMID25435285-Compound-47: GRM2 (TTD)
PMID25435285-Compound-53: GRM2 (TTD)
Pyrazole derivative 76: GRM2 (TTD)
Pyrazole derivative 79: GRM2 (TTD)
Quinoline derivative 6: GRM2 (TTD)
Tetra-hydro-imidazo[1,5-d][1,4]oxazepin-3-yl derivative 3: GRM2 (TTD)
Tetra-hydro-imidazo[1,5-d][1,4]oxazepin-3-yl derivative 5: GRM2 (TTD)
JNJ-42491293: GRM2 (TTD)
LY-2300559: GRM2 (TTD); CYSLTR1 (TTD)
PMID25435285-Compound-15: GRM2 (TTD); GRM3 (TTD)
PMID25435285-Compound-22: GRM2 (TTD); GRM3 (TTD)
BCI-632: GRM2 (TTD); GRM3 (TTD)
PMID25435285-Compound-16: GRM2 (TTD); GRM3 (TTD)
MGS-0210: GRM2 (TTD); GRM3 (TTD)
PMID25435285-Compound-20: GRM2 (TTD); GRM3 (TTD)
OLEOYL-ESTRONE: GRM2 (TTD); GRM3 (TTD)
LY2140023: GRM2 (TdgClinicalTrial); GRM3 (TdgClinicalTrial)
TS-032, PF-4802540: GRM2 (TdgClinicalTrial); GRM3 (TdgClinicalTrial)
POMAGLUMETAD METHIONIL: GRM2 (agonist; ChEMBL); GRM3 (agonist; ChEMBL)
LY2969822: GRM2 (agonist; ChEMBL); GRM3 (agonist; ChEMBL)
LY2979165: GRM2 (agonist; ChEMBL, TTD)
LY404039: GRM2 (agonist; ChEMBL, TTD); GRM3 (agonist; ChEMBL, TTD)
LY379268: GRM2 (agonist; GuideToPharmacology); GRM3 (agonist; GuideToPharmacology); GRM6 (agonist; GuideToPharmacology)
JNJ-40411813: GRM2 (modulator, positive modulator; ChEMBL, GuideToPharmacology, TTD, TdgClinicalTrial)
COMPOUND 34 [PMID: 20409708]: GRM2 (modulator; GuideToPharmacology)
COMPOUND 48 [PMID: 22364337]: GRM2 (modulator; GuideToPharmacology)
PTBE: GRM2 (modulator; GuideToPharmacology)
CBIPES: GRM2 (modulator; GuideToPharmacology)
MNI-137: GRM2 (modulator; GuideToPharmacology)
